Gene set: TG(16:1(9Z)/22:4(7Z,10Z,13Z,16Z)/22:4(7Z,10Z,13Z,16Z))
Species: Homo sapiens
Database: Harmonizome dataset HMDB Metabolites of Enzymes
Link: http://www.hmdb.ca/metabolites/HMDB48888
Set type: metabolite
Association: protein-metabolite associations by manual literature curation
Measurement: association by literature curation

Genes (34):
LIPC, LIPG, APOA4, P4HB, PNLIP, CPT2, CPT1A, LPL, CEL, CES1, PNLIPRP2, CPT1B, CD36, DGAT2, APOA5, APOA1, CETP, PNPLA3, MOGAT2, PNLIPRP1, DGAT1, MOGAT1, PNPLA4, MTTP, APOB,
LIPE, PLB1, APOC3, LIPA, MOGAT3, SLC27A1, LIPF, MGLL, APOE
